# TFEB (transcription factor EB)

Organism: Homo sapiens
Source: ChIP-Atlas target genes
Method: ChIP-seq peaks within 1 kb of the transcription start site, averaged over public experiments; at most 1,000 genes are listed

Genes ranked by mean peak score (1000):
ILF3, UBE2Q1, RRAGC, LAMP1, STX4, BAX, GABARAP, RIMOC1, SPNS1, KLHL12, TSC1, GFI1B, DVL2, GET4, RAB7A, RAD9A, WASHC2C, AFF4, HEXA, FNIP1, WASHC2A, UBAP2L, LTAP1, PLD3, C19orf47,
WDR62, THAP8, SLC36A1, MCOLN1, UBE2B, CDKL3, TRAPPC2L, GALNS, TMEM116, ERP29, PIP4P1, ATP6V1G1, ACAD9, HPS5, GTF2H1, XYLB, CLCN7, HSD17B14, HS1BP3, UBA52, CLN3, KAT5, TRMO, SPAG9, ARFGEF2,
THRAP3, BROX, AIDA, BLOC1S1, MTHFR, CLCN6, RNASEK, NAGLU, SIRT1, CDK4, MFSD1, NOL8, CENPP, FNIP2, RAB3GAP2, CD63, OSGEP, APEX1, AP5Z1, ZNF292, HBP1, ATP6V0D1, SLC3A2, USP9X, LONP1,
CATSPERD, VPS33A, ZNF84, CLTA, KDM4C, PATL1, ATP6V1H, BHLHE40, CREBRF, WASHC5, NSMCE2, SLC33A1, TNPO2, HNRNPF, DDIT3, UNK, MARCHF8, COLEC11, SLC25A32, DCAF13, TBC1D13, TOP3A, SMCR8, AMDHD2, M6PR,
KLRG1, UVRAG, UQCC6, PICALM, SLC67A1, ZBTB40, PPT1, LAMTOR1, HSPBAP1, TADA1, BOD1, SBNO1, GNB2, ATF4, SLC35A5, ATG3, DYRK1A, UTP11, TIGD6, HMGXB3, WDR81, RPP25, SNRPA, ACTMAP, RETREG2,
CNPPD1, IGF2R, U2SURP, TBC1D30, NAPA, RITA1, DDX54, HACL2, MRPS15, SPPL3, AKAP10, GTF2A1, UBE3D, DNPH1, RNF220, CAMK2D, XKR9, LACTB2, LRRC37A3, TOM1L2, DRC3, SPG21, VPS26A, STX6, DUSP3,
NEURL2, CTSA, SH2D5, DCTN4, SLC35B2, KCNAB2, PHF3, GNS, WWP2, MED28, ATP6V0E1, MRPL27, EME1, SLC25A13, RC3H2, DENND6A, CDIP1, DAZAP2, ASPSCR1, NUDCD3, SLC25A6, EIF5A2, NEU1, SERF2, SRRD,
HPS4, HAGH, FAHD1, ATP6V1C1, USP32, NAMPT, NCKAP1, SUPV3L1, GTPBP6, CLTC, TNFRSF14, SLC49A4, TOMM20, VPS13C, EMC2, USP36, ARL8B, CUTA, GAA, MTCH2, SYNRG, ANKRD12, SPTBN4, CCNT1, TACC2,
RAD23A, PPM1H, TSC2, NTHL1, TEX10, STX3, FAF1, TPP1, ZZZ3, FLCN, SREK1, ATP6V0B, CDK20, NRL, DCAF11, TEN1, ACOX1, COX7A2, PRMT3, HEXB, ATP6V1B2, RAB5A, EFHB, MAPK1, LZTFL1,
PET117, KAT14, HNRNPH2, BLOC1S6, PLBD2, CKS2, LDAH, NTMT1, ARHGAP12, CCNL1, EIF4A3, NUP188, DOLK, COMMD4, PLEKHG2, TNFAIP3, SAE1, DNAJC16, USP28, GZF1, HNRNPD, TSR3, GNPTG, CHMP4A, ZC3H11A,
LARP1, SRRM1, ALG1, RBM15B, HAPSTR1, BLVRB, PDPR, EPC1, ZNF507, STAT6, RBM15, SLC25A36, PTBP1, ADCK1, CCNG2, CCDC97, MYO18A, CIMAP3, MORC2, SEPHS2, OSER1, SLC38A7, GARS1, PRRC2C, RNMT,
HDAC4, MIMS1, COPS7A, SPG11, SNRPE, HPS1, LRRC58, NINJ2, COX5A, TMEM71, PHF20L1, KIAA0513, ZNF367, SGO1, GRN, CLN6, RPS28, NDUFA7, CUL5, OSBPL8, TOM1, MRPS2, PIERCE1, DENND4B, SLC35A4,
APBB3, MICU1, UAP1L1, PIP4K2C, FDX2, CCAR1, APP, SLMAP, SUB1, DHPS, CPEB4, ZFP91, GABARAPL2, ZNF512, ASAH1, GNA13, RLF, DIP2B, IFI30, COA7, GIPC1, NPM1, RSPRY1, PSME3IP1, DNAJC13,
DHDDS, VAT1, CACFD1, SNX27, CAMKK1, VPS11, XPNPEP3, ST13, DDX39A, RAB21, SUMF1, GBA1, LNPK, TBL1X, NPC2, MLST8, ISCA2, PLD6, GNPDA1, CD164, INKA2, FAM174C, TBC1D5, KAT6A, CYP20A1,
YARS1, S100PBP, NFX1, TSLIG1, UBE4B, RBBP4, HMGCL, SETDB2, SDHC, RAD51B, UBAP2, TZMP1, TM4SF19, CIZ1, PAK1IP1, C6orf52, COMMD5, PDE12, TRPM7, CBFA2T2, SSBP1, LRRC37B, LATS2, GIGYF1, NRAS,
SLC35F6, VPS41, AMZ2, DUSP1, UBE2D3, AHCYL2, RRAGB, TRIB3, NAA50, ATP6V1A, PMVK, BNIP3L, NAGPA, MRAS, SUPT16H, GMFB, OTUD3, FOXRED2, LSM14B, TOPORS, TRAPPC9, CAB39L, BRI3, VAC14, NR0B2,
CISD2, ZNF165, SKIC3, ARSK, SLC25A51, ATP6V1F, SLC17A5, LIN52, CAST, ALDH6A1, FTL, ATP7A, STK4, DEPDC1, SLC25A40, DBF4, TMEM185B, REPIN1, OSTM1, SNX3, SLC25A38, NUTM1, NOP10, MCUR1, SPART,
CEP162, CDK7, MCRIP1, ERVFRD-1, QTRT1, MTMR14, RRP1, D2HGDH, AGTRAP, SCGB1D2, EIF4B, FAM13A, IRF9, RNF115, POLR3C, CYSTM1, RNF146, RPL27, MFF, MICOS13, HSD11B1L, SNX13, BAIAP2, PTPN23, ZC3H18,
PABPN1, GATAD1, CAPN7, ATP6V1E1, PCOTH, MIPEP, TMEM258, FEN1, HMOX1, COMMD9, SHPK, CTNS, BLOC1S3, ITPRIP, HES4, AATF, RHEB, ANKRD10, PDP1, ZNF318, TMED10, CACYBP, CAPN10, STT3A, TRPM2,
SFT2D3, PPP1R12B, ORAI1, CCDC43, SNX2, SLC25A16, PGAP6, TXN, UBN1, GLYR1, YBX1, TRUB2, COQ4, VPS26C, EIF4G1, TBCEL-TECTA, TBCEL, DTNBP1, GLMP, MAPK3, MROH1, PIK3C2A, ADNP2, LTBR, SOCS2,
CUL4B, DCK, DDT, SLC61A1, JOSD1, EIF1, PDCD6IP, DEDD2, PANK3, ARL2, C1orf174, ARL4A, VPS35, FAM117A, TMEM126B, DLG2, TLK1, ZMYND12, PPCS, CCDC30, RCBTB1, CELF6, SCAF11, VPS18, SHBG,
EP300, CTSF, NOS3, SSR3, GOLGA4, TRMT112, PRDX5, BRWD1, CSTB, YTHDF1, E2F6, PRORP, PPP2R3C, ZNF778, DENR, RMND1, DCPH1, QPRT, GTF2B, TIMM13, BPTF, RPUSD4, SIRAL1, ANKHD1-EIF4EBP3, ANKHD1,
GPNMB, SNRPC, TRAPPC6A, CC2D1B, MTRNR2L8, PLA2G6, KMT2E, TBC1D17, AKT1S1, ARHGDIA, FNBP4, ZNF789, RAB29, ZFYVE26, YOD1, TPRA1, CELF1, TAF9, RAD17, CEP63, ANAPC13, AK6, MCOLN3, MTCH1, LAMTOR3,
WTAP, SOD2, MITD1, AGAP11, SLF2, GUF1, COMMD8, MAPK6, RAD51D, SPOCD1, WDR6, SRSF2, MFSD11, ENOSF1, DENND2D, CHKA, ALOXE3, HSPA9, ADAR, EIF2AK3, SLC20A1, ZC3H4, FMR1, WDPCP, MDH1,
AVPI1, DDTL, SOCS5, MAFB, LRFN4, SEC22C, DYNLT4, SMPDL3A, ARAP1, DUS3L, TAF6L, RHNO1, FOXM1, USP2, RPF2, HRH1, CCDC91, TMEM192, PIAS4, HCFC2, GLT8D2, PXN, RABEP1, OGDHL, PIKFYVE,
SCRT1, TMEM131, HPS3, PAM, WASHC4, SS18L2, FAM124A, ZNF620, EFTUD2, DNAAF19, DDX20, ATIC, IP6K1, MPV17, SLC38A1, SLAMF7, SAT2, ACBD6, STT3B, MAFG, NREP, SLC16A1, ETFDH, CPEB1, SCAMP4,
ADAT3, KCTD5, CTDP1, DOHH, KPNA3, SKAP2, PEA15, ATP6V0C, KLF4, ESRRA, HIF1A, SCAMP3, DDX19B, RGL1, COA6, JMJD1C, CORO1B, CAMLG, LMTK2, TM2D3, NEMP1, BTBD19, NHLRC1, FUBP3, TRAPPC3,
PPFIA4, KLHL24, POLR1D, GLRX2, TMC6, LSM5, AVL9, AGO4, SMPD1, GCNT3, SACK1G, RUSC2, NPTN, CFAP251, CALR, UROD, HECTD3, STMN1, SLC25A10, LNX2, PPP3R1, GPRC5C, PEPD, MTRES1, DUSP7,
RAD50, LIN54, ATP2B1, ISG20, GYG1, BSG, PCDH1, IL4I1, RAB17, PKD1L2, MAFF, CHAF1A, FUCA2, MRM3, GLOD4, PSMG1, PACC1, TTC28, TDG, HOXC13, MCM2, THNSL1, DENND2A, TMEM126A, NR4A1,
C15orf61, YWHAQ, MRPS18C, HELQ, NR1D2, UQCRC2, ZNF354B, TIMM22, MIEN1, B2M, B3GAT3, SEPTIN9, TRAPPC8, TMEM181, NCALD, CIPC, PGK1, PC, PTP4A3, SMNDC1, EIF2S1, ATP6V1D, CMTR2, RMC1, DFFA,
SPATA12, SLC71A1, TBC1D15, SHMT2, NKIRAS1, SYNC, CNNM2, ERBIN, ARPC5, SIK3, ZMYM6, EGLN2, GFM1, LMNA, ABRACL, ABL2, FBXO31, CACUL1, FAM81A, ZBTB4, COLEC12, SPRYD4, RCCD1, PPP1R18, GALK2,
THAP6, ANKRD1, FNDC3A, PLAAT3, DTNB, RPIA, ART5, ETF1, LRPPRC, IFT38, PCNX4, ZBTB21, OXA1L, SPRING1, RNFT2, BMP2K, FBRS, AKR1A1, SORBS3, C9orf72, PLEKHG4, VMA12, POLDIP2, TUBB4B, VMA21,
SEC14L1, SERPINE1, CHCHD3, TANC2, TMED1, PRPF40B, HDAC5, NDUFAF5, ESF1, MAP2K3, DAZAP1, BACH1, SMIM30, RRAGD, ZFP62, LPIN2, CYP19A1, VPS37C, ADAM22, RXRA, USP31, SNX8, MTRNR2L2, PRKCSH, ODAD3,
OGDH, TRMT1, MOSPD2, FANCB, G6PC3, MSANTD3, PCM1, SHLD2, GLUD1, FBXL14, VDAC1, TPRG1L, RAB3A, LOC101928764, CD68, PLIN2, TSNARE1, IQGAP2, PRPF3, YPEL5, TTC21A, GORASP1, DDX5, PRR19, PAFAH1B3,
LAMTOR4, TCFL5, RHBDD3, EWSR1, CCDC125, TRIP6, LCORL, CANX, TMEM38B, NOD2, HES1, RIC1, LOC101928841, TMEM14C, WDR75, UQCC5, LYSET, MOAP1, CENPN, EIF3B, VPS16, PCED1A, COQ7, LEMD2, SLC25A46,
ATXN2L, LAMTOR5, MAD1L1, ZNF322, TUBB, SH3BGR, LCA5L, CRY1, ANK2, SCLY, ADK, SLC4A2, TTC39A, LBX2, WDSUB1, KIFC1, FBXL17, CRB3, HNRNPA3, S100A2, EFEMP2, WLS, PKN2, MRPL36, TNRC6B,
UBE2R2, UBTD1, MMS19, ATXN2, SLC25A4, PANX1, NR1D1, NARF, EFNA4, RNF43, RAP1GAP, KRT17, PELATON, EPM2A, SPHK1, SLC26A11, SGSH, MED13L, MRPS18B, ZNF503, EXOSC4, PDGFB, HEATR1, KANSL1L, ADNP,
TFAP4, POLR2A, TMPPE, GLB1, CTSD, ZNF706, COMTD1, SURF2, SURF1, RUFY3, AP1S2, NAGK, BCOR, MAP1LC3B, OSBPL1A, MIGA2, TBK1, RAPGEF6, ZNF76, UBQLN1, GET3, FBXO10, PTPDC1, STAMBPL1, ASNS,
ZNF263, PSMD9, HPD, C7orf25, SHC2, MTHFS, CNPY2, JAK1, TOLLIP, KRTAP4-6, PUF60, MAGI2, CTCF, ASF1B, DRC4, MGAT5B, VAPA, NSD3, HOOK2, SNIP1, MMP26, CFDP1, MFSD12, PAK1, TBC1D9,
KCNMA1, NUCLEOLIN, INSIG1, PWP1, DYNC2I1, PDK3, HSBP1L1, LGALS8, ZNF302, ZNF219, LONRF3, UBXN6, PES1, ZBTB25, ZBTB1, SYT14, CBX6, ATXN1L, NRBF2, OSGIN1, PLAC8, CHM, RELB, NDUFS7, CELSR3
